Organism: Rattus norvegicus
Source: Rat Genome Database disease ontology annotations
Evidence codes: ISO sequence orthology

Genes annotated directly (1):
- Il1r1 (interleukin 1 receptor type 1): ISO from ClinVar; ISO from OMIM

Disease: Chronic recurrent multifocal osteomyelitis 3
An autosomal dominant autoinflammatory bone disease characterized by early childhood onset of bone pain and arthritis caused by sterile osteomyelitis. Caused by heterozygous mutation in the IL1R1 gene on chromosome 2q12.
Identifier: DOID:9007679
Synonyms: CRMO3
Parent terms: is a chronic recurrent multifocal osteomyelitis
